Organism: Danio rerio
Source: Gene Ontology annotations
Aspect: biological process
Evidence codes: IBA biological aspect of ancestor

Genes annotated directly (1):
- trmu (tRNA 5-methylaminomethyl-2-thiouridylate methyltransferase): involved in, IBA

GO term: mitochondrial tRNA wobble position uridine thiolation
The process in which a uridine residue at position 34 in the anticodon of a mitochondrial tRNA is post-transcriptionally thiolated at the C2 position. This process involves transfer of a sulfur from L-cysteine to position C2 by several steps.
Identifier: GO:1990799
Parent terms: is a tRNA wobble position uridine thiolation; is a mitochondrial tRNA wobble uridine modification; is a mitochondrial tRNA thio-modification
